# MP_ABNORMAL_HEART_SHAPE

Organism: Mus musculus
Source: MSigDB 2026.2.Mm, Mammalian Phenotype Ontology

any anomaly in the characteristic surface outline or contour of the heart

Members (46):
- Ube2f (ubiquitin-conjugating enzyme E2F (putative))
- Sh3pxd2b (SH3 and PX domains 2B)
- Nf1 (neurofibromin 1)
- Arhgap29 (Rho GTPase activating protein 29)
- Mrgprd (MAS-related GPR, member D)
- Gja1 (gap junction protein, alpha 1)
- Rbm20 (RNA binding motif protein 20)
- Tmem94 (transmembrane protein 94)
- Rffl (ring finger and FYVE like domain containing protein)
- Spata46 (spermatogenesis associated 46)
- Rxra (retinoid X receptor alpha)
- Dnttip1 (deoxynucleotidyltransferase, terminal, interacting protein 1)
- Ehbp1 (EH domain binding protein 1)
- Zswim8 (zinc finger SWIM-type containing 8)
- Wt1 (WT1 transcription factor)
- Sptan1 (spectrin alpha, non-erythrocytic 1)
- Zmym2 (zinc finger, MYM-type 2)
- Tbx5 (T-box 5)
- Zc3h11a (zinc finger CCCH type containing 11A)
- Asb16 (ankyrin repeat and SOCS box-containing 16)
- Atp1b1 (ATPase, Na+/K+ transporting, beta 1 polypeptide)
- Gin1 (gypsy retrotransposon integrase 1)
- Zfpm2 (zinc finger protein, multitype 2)
- Arhgef12 (Rho guanine nucleotide exchange factor 12)
- Myh10 (myosin, heavy polypeptide 10, non-muscle)
- Gaa (glucosidase, alpha, acid)
- Bmp10 (bone morphogenetic protein 10)
- Hey2 (hairy/enhancer-of-split related with YRPW motif 2)
- Slc4a1 (solute carrier family 4 (anion exchanger), member 1)
- Etv6 (ets variant 6)
- Arg2 (arginase type II)
- Clcnkb (chloride channel, voltage-sensitive Kb)
- Zfp236 (zinc finger protein 236)
- Casz1 (castor zinc finger 1)
- Nkx2-5 (NK2 homeobox 5)
- Ntrk3 (neurotrophic tyrosine kinase, receptor, type 3)
- Tcf21 (transcription factor 21)
- Tedc2 (tubulin epsilon and delta complex 2)
- Mideas (mitotic deacetylase associated SANT domain protein)
- Atp2a2 (ATPase, Ca++ transporting, cardiac muscle, slow twitch 2)
- Got2 (glutamatic-oxaloacetic transaminase 2, mitochondrial)
- Spz1 (spermatogenic leucine zipper 1)
- Hexim1 (hexamethylene bis-acetamide inducible 1)
- Hspb7 (heat shock protein family B (small) member 7)
- Xirp2 (xin actin-binding repeat containing 2)
- Isl1 (ISL1 transcription factor, LIM/homeodomain)

Exact source: MP:0000277
